# histone kinase activity

Organism: Sus scrofa
Source: Gene Ontology annotations
Aspect: molecular function
Evidence codes: IBA biological aspect of ancestor; IEA electronic annotation

Catalysis of the transfer of a phosphate group to a histone.

Genes annotated directly (5):
- CDK2 (cyclin dependent kinase 2): contributes to, IEA
- BAZ1B (bromodomain adjacent to zinc finger domain 1B): enables, IBA
- HASPIN (histone H3 associated protein kinase): enables, IEA
- CDK1 (cyclin dependent kinase 1): enables, IEA
- HIPK4 (homeodomain interacting protein kinase 4): enables, IEA

Further genes annotated to more specific terms (13):
ATM, ATR, BUB1, CHEK1, DCAF1, JAK2, PRKAA1, PRKAA2, PRKACA, PRKCA, PRKDC, RPS6KA4, RPS6KA5

Identifier: GO:0035173
Parent terms: is a protein kinase activity; is a histone modifying activity
Child terms with annotated genes: histone H1 kinase activity (1); histone H2A kinase activity (3); histone H3 kinase activity (6); histone H2B kinase activity (2); histone H2AX kinase activity (4)
